GO term: phosphoglycerate kinase activity
Species: Xenopus tropicalis
Database: Gene Ontology annotations
Description: Catalysis of the reaction: 3-phospho-D-glycerate + ATP = 3-phospho-D-glyceroyl phosphate + ADP + H+.
Identifier: GO:0004618
Parent terms: is a kinase activity; is a phosphotransferase activity, carboxyl group as acceptor
Aspect: molecular function
Evidence codes: IBA biological aspect of ancestor; IEA electronic annotation

Genes annotated directly (1):
- pgk1 (phosphoglycerate kinase 1): enables, IEA; IBA
